UH-301
Homo sapiens, Probes & Drugs

Targets (17):
- HTR7 (5-hydroxytryptamine receptor 7): biochemical pActivity 5.5
- PMP22 (peripheral myelin protein 22): biochemical pActivity 4.57
- APEX1 (apurinic/apyrimidinic endodeoxyribonuclease 1): biochemical pActivity 4.8
- CHRM1 (cholinergic receptor muscarinic 1): biochemical pActivity 4.95
- ADRA1B (adrenoceptor alpha 1B): biochemical pActivity 5.22
- ADRA1A (adrenoceptor alpha 1A): biochemical pActivity 5.22
- DRD2 (dopamine receptor D2): biochemical pActivity 5.42
- TSHR (thyroid stimulating hormone receptor): biochemical pActivity 4.4
- HTR1A (5-hydroxytryptamine receptor 1A): antagonist; biochemical pActivity 7.9
- GLA (galactosidase alpha): biochemical pActivity 5.25
- LMNA (lamin A/C): biochemical pActivity 5.3
- CYP2D6 (cytochrome P450 family 2 subfamily D member 6 (gene/pseudogene)): biochemical pActivity 6.0
- CYP1A2 (cytochrome P450 family 1 subfamily A member 2): biochemical pActivity 4.75
- PKM (pyruvate kinase M1/2): biochemical pActivity 8.2
- ADRA1D (adrenoceptor alpha 1D): biochemical pActivity 5.22
- MAPK1 (mitogen-activated protein kinase 1): biochemical pActivity 4.4
- ALOX15 (arachidonate 15-lipoxygenase): biochemical pActivity 4.4
